rRNA (adenine-N6-)-methyltransferase activity
Escherichia coli K-12, Gene Ontology annotations

Catalysis of the reaction: adenosine in rRNA + S-adenosyl-L-methionine = H+ + N(6)-methyladenosine in rRNA + S-adenosyl-L-homocysteine.

Identifier: GO:0008988
Parent terms: is a N-methyltransferase activity; is a rRNA (adenine) methyltransferase activity
Child terms with annotated genes: 23S rRNA (adenine(2030)-N(6))-methyltransferase activity (1); 23S rRNA (adenine(1618)-N(6))-methyltransferase activity (1)
Aspect: molecular function
Evidence codes: IDA direct assay; IEA electronic annotation

Genes annotated directly (2):
- rlmF (23S rRNA m(6)A1618 methyltransferase): enables, IEA
- rlmJ (23S rRNA m(6)A2030 methyltransferase): enables, IDA PMID:22847818
